GO term: fungal-type cell wall polysaccharide metabolic process
Species: Schizosaccharomyces pombe
Database: Gene Ontology annotations
Description: The chemical reactions and pathways involving the polysaccharides which make up the fungal-type cell wall.
Identifier: GO:0071966
Parent terms: is a cell wall polysaccharide metabolic process; part of fungal-type cell wall organization or biogenesis
Child terms with annotated genes: fungal-type cell wall polysaccharide biosynthetic process (20); fungal-type cell wall beta-glucan metabolic process (16)
Aspect: biological process
Evidence codes: IBA biological aspect of ancestor; IMP mutant phenotype; ISO sequence orthology

Genes annotated directly (2):
- asl1 (O-glucosyl hydrolase Asl1): involved in, IMP PMID:17230583; IBA
- crr1 (glycosyl hydrolase family Crr1): involved in, ISO

Further genes annotated to more specific terms (23):
- aah3 (GPI-anchored glycosyl hydrolase family 13 protein)
- aah1 (GPI-anchored glycosyl hydrolase family 13 protein)
- mok13 (cell wall alpha-1,3-glucan synthase Mok13)
- mok11 (cell wall alpha-1,3-glucan synthase Mok11)
- mok14 (spore wall alpha-1,4-glucan synthase, meiotic Mok14)
- bgs3 (cell wall 1,3-beta-glucan synthase catalytic subunit Bgs3)
- mug9 (protein mug9)
- bgs4 (cell wall and secondary septum 1,6 branched 1,3-beta-glucan synthase catalytic subunit Bgs4)
- ags1 (cell wall alpha-1,3-glucan synthase Ags1)
- bgs2 (spore wall 1,3-beta-glucan synthase catalytic subunit Bgs2)
- bgl2 (glucan beta-glucosidase Bgl2)
- SPOM_SPBP23A10.11C (circularly permuted 1,3-beta-glucanase)
- gas2 (1,3-beta-glucanosyltransferase Gas2)
- gas1 (1,3-beta-glucanosyltransferase Gas1)
- bgs1 (primary septum and spore wall linear 1,3-beta-glucan synthase catalytic subunit Bgs1)
- exg1 (cell wall glucan 1,6-beta-glucosidase Exg1)
- gas5 (1,3-beta-glucanosyltransferase Gas5)
- smi1 (beta-glucan synthase adaptor protein Smi1)
- chr4 (SEL1/TPR repeat protein1, 3-beta-glucan synthase regulatory factor Chf3/Chr4)
- SPOM_SPBC19C7.04C (uncharacterized protein)
- exg3 (cell wall glucan 1,3-beta-glucosidase Exg3)
- mok12 (spore wall alpha-1,3-glucan synthase Mok12)
- gas4 (1,3-beta-glucanosyltransferase Gas4)
